Organism: Homo sapiens
Source: Enrichr library GlyGen Glycosylated Proteins 2022
Set type: proteins carrying a glycan
Resource: https://www.glygen.org/

Genes (34):
PCYOX1, SPARC, THBS3, FGB, FN1, GUSB, GLG1, DSC2, PLXNB2, COL12A1, TSPAN1, IGF2, CTSC, APMAP, SORT1, SCGB2A2, DCN, PSAP, LAMP2, KL, HSPG2, POSTN, SSR1, CD59, AZGP1,
COL6A2, BGN, IGF2R, CALU, LAMP1, LMAN2, CLU, SERPING1, POGLUT3

Set: G47448YK
